Organism: Homo sapiens
Source: TransmiR v3, ChIP-seq

Level 1: binding at a predicted promoter (21):
hsa-mir-10400, hsa-mir-12136, hsa-mir-1302-10, hsa-mir-1302-3, hsa-mir-153-1, hsa-mir-191, hsa-mir-2467, hsa-mir-425, hsa-mir-4440, hsa-mir-4441, hsa-mir-4464, hsa-mir-4485, hsa-mir-4503, hsa-mir-4633, hsa-mir-4793, hsa-mir-6080, hsa-mir-626, hsa-mir-6529, hsa-mir-6752, hsa-mir-6859-2, hsa-mir-7-3

Level 2: binding at a promoter supported by high-throughput data (41):
hsa-mir-1233-1, hsa-mir-1233-2, hsa-mir-1236, hsa-mir-1253, hsa-mir-1278, hsa-mir-2909, hsa-mir-3115, hsa-mir-3130-2, hsa-mir-3173, hsa-mir-3176, hsa-mir-3939, hsa-mir-4306, hsa-mir-4438, hsa-mir-4534, hsa-mir-4727, hsa-mir-4748, hsa-mir-4774, hsa-mir-4781, hsa-mir-499a, hsa-mir-5000, hsa-mir-5001, hsa-mir-5091, hsa-mir-548o-2, hsa-mir-5587, hsa-mir-562,
hsa-mir-5688, hsa-mir-586, hsa-mir-591, hsa-mir-600, hsa-mir-638, hsa-mir-6508, hsa-mir-6512, hsa-mir-6793, hsa-mir-6817, hsa-mir-6820, hsa-mir-6859-3, hsa-mir-6866, hsa-mir-7111, hsa-mir-761, hsa-mir-762, hsa-mir-877

Transcription factor: NAIF1 (nuclear apoptosis inducing factor 1)
